Gene list: HNF1A
Species: Homo sapiens
Database: Harmonizome dataset Pathway Commons Protein-Protein Interactions
Description: HNF1 homeobox A. The protein encoded by this gene is a transcription factor required for the expression of several liver-specific genes. The encoded protein functions as a homodimer and binds to the inverted palindrome 5'-GTTAATNATTAAC-3'. Defects in this gene are a cause of maturity onset diabetes of the young type 3 (MODY3) and also can result in the appearance of hepatic adenomas. Alternative splicing results in multiple transcript variants encoding different isoforms. [provided by RefSeq, Apr 2015] (NCBI Entrez Gene Database, 6927)
Link: http://www.ncbi.nlm.nih.gov/gene/6927
Set type: interacting protein
Association: protein-protein associations from low-throughput or high-throughput protein-protein interaction data
Measurement: association by data aggregation

Genes (488):
A1CF, AADAC, ABCC2, ABCC9, ACTB, ADCY10, ADH1A, ADH1B, ADH4, ADH6, AFTPH, AGT, AHSG, AIMP1, AK2, AKR1C2, AKR1C3, AKR1C4, ALB, ALDH3A2, ALKBH6, ALS2, ALYREF, AMBP, ANGPTL3,
ANPEP, ANXA2, AP3M1, APBB1IP, APBB3, APCS, APOA2, APOH, APOM, AQP3, AQP9, ARHGAP11A, ARHGAP35, ARID1A, ARID3A, ARID3B, ARL17A, ARNT2, ASB7, ASGR1, ASGR2, ASPH, ATF2, ATF7, ATG2B,
ATG3, ATG4C, BAG6, BCL11A, BCL6, BCR, BMP2K, BSDC1, BTN2A1, C1orf50, C1S, C2, C4BPA, C8B, CACNA1A, CALM1, CBX3, CCDC198, CCNE1, CD302, CD55, CDC45, CDX2, CEBPA, CENPO,
CISH, CLYBL, CMAS, CMC2, CNBP, CNTNAP2, COL3A1, COQ10B, COQ7, CPB2, CPQ, CPXCR1, CREBBP, CREBL2, CRH, CRP, CSMD1, CTDSPL2, CTNNB1, CTSZ, CWC27, CYB5A, CYB5B, CYP2E1, CYP3A43,
DCAF13, DDB1, DDB2, DDX6, DECR2, DNAH9, DNAJC9, DOCK1, DROSHA, DSC1, DTL, DUSP6, DYRK1B, E2F3, EBF1, EHMT1, EIF2AK3, EIF3E, EIF4EBP2, EIF4ENIF1, ELF1, ELF3, ENPEP, EP300, EPHB6,
ERCC5, F11, FABP5, FAM107B, FAS, FBL, FBXO8, FCAMR, FH, FKBP14, FN1, FNTB, FOS, FOXJ3, FOXK1, G0S2, GARS1, GATA5, GBE1, GCKR, GCNT3, GDI2, GJB1, GLA, GLUD1,
GOLM2, GOPC, GOT1, GPATCH2, GPR39, GPX2, GRHPR, GSTCD, GTF2B, GTF2E1, GTPBP3, H1-0, H1-10, H1-2, H1-4, H1-5, H2AC21, H4C6, HABP2, HACL1, HAL, HAO1, HAVCR1, HDAC1, HDAC4,
HDAC5, HDAC9, HEATR3, HELZ2, HGD, HGFAC, HHLA2, HMGA1, HMGA2, HMGB1, HMGB2, HMGB3, HNF1B, HNF4A, HNMT, HNRNPA0, HNRNPAB, HNRNPD, HNRNPDL, HNRNPU, HPX, HSD11B1, HSD17B2, HSF4, HSPA8,
IDI2, IFNA10, IFNAR1, IGF1R, IGFBP1, IGFBP7, IL36A, INSR, ITIH3, ITIH4, ITM2B, KAT2B, KDM2A, KIF12, KIF13A, KIF13B, KIF20A, KIFC1, KIR3DL1, KLF11, KMT2B, KNG1, KRT33A, KRTAP1-1, LBP,
LDHA, LIG3, LINS1, LIPA, LPAR2, LPAR4, LRRC31, LRRC49, LSG1, LSM1, LY6E, LYZ, MACF1, MAGEA9B, MAPK8IP3, MBNL2, MCCC1, MED23, MGME1, MIA2, MID1IP1, MON1B, MPG, MRO, MRPL15,
MRPS18B, MRPS23, MSH2, MSH3, MSH6, MT1H, MT1X, MTF2, MTHFD1, MTMR6, MTTP, NAPA, NAT10, NBR1, NCAPG, NCOR2, NFAT5, NFKBIB, NKRF, NLK, NOD1, NOP16, NPC1L1, NPFFR2, NPY2R,
NR0B2, NR1D1, NR2C2, NR5A2, NRDC, NUF2, OLA1, OSBPL1A, PAFAH2, PANX3, PARP1, PARP12, PARP2, PATJ, PAX8, PCBD1, PCBD2, PCDH9, PCK1, PCLAF, PCNP, PEBP1, PEX13, PHF2, PIH1D1,
PLA1A, PLCB1, PLG, PLGLB1, PLPP3, PNKP, PNO1, POLG, POLR1A, POLR1C, POLR2E, POLR2H, POLR3A, POLR3B, POLR3C, POLR3D, POLR3E, POLR3F, POLR3H, POU2F1, POU2F3, PPARGC1A, PPCS, PRKDC, PROX1,
PRR13, PSMA5, RAB33B, RAC3, RACK1, RANBP1, RARB, RBM39, RBP5, REPIN1, RFC1, RFC2, RFC3, RFC4, RFC5, RHPN2, RNF14, RNF186, RNGTT, RO60, RPA1, RPA2, RPA3, RPL17, RPL23,
RPL23A, RPL24, RPL31, RPL35, RPL38, RPS10, RPS11, RPS15A, RPS23, RPS25, RPS26, RPS3, RPS4X, RPS4Y2, RPS6, RPS7, RYR3, SAE1, SEL1L, SENP7, SERPINA1, SERPINA10, SERPINA6, SERPINC1, SERPINE1,
SERPING1, SET, SGK2, SIDT2, SIN3A, SIRT1, SLC17A2, SLC22A11, SLC26A7, SLC37A4, SLPI, SMARCA5, SMARCAL1, SMO, SMPDL3A, SNRPA1, SNX14, SNX17, SOX9, SPEN, SPO11, SPTLC2, SRC, SRI, SRP14,
SRP9, SRSF7, SSB, SSBP1, SSTR1, SSTR4, STAP2, STAT3, STN1, SUB1, SUPV3L1, SYN3, TACR3, TARS1, TBC1D8B, TBCA, TBL1XR1, TBPL1, TCEAL5, TEF, TENM3, TFAM, TFPI, TFRC, THAP10,
TLE1, TLE5, TM4SF4, TMED10, TMEM140, TMEM33, TMOD2, TMT1A, TNFRSF8, TOP1, TRAF3IP3, TRAPPC10, TRAPPC13, TRIB3, TRMT6, TSC22D2, TSPAN12, TTC31, TXNDC12, UGT1A1, UGT2A3, UGT2B11, UGT2B15, UQCRC2, UROD,
UTP18, UTP6, VCP, VIM, VNN3P, VTN, WBP4, WDFY2, WDR12, WDR35, WDR46, WNK4, WNT16, XDH, XPC, XRCC1, XRCC5, XRCC6, YBX1, YBX3, YPEL3, YWHAB, YWHAE, YWHAG, YWHAZ,
YY1, ZBED3, ZBED5, ZBTB20, ZMYND8, ZNF155, ZNF300, ZNF331, ZNF44, ZNF442, ZNF443, ZNF502, ZZEF1
